Gene list: CADMIUM LEVELS
Species: Homo sapiens
Database: Enrichr library GWAS Catalog 2025
Set type: genes mapped to variants associated with a trait
Resource: https://www.ebi.ac.uk/gwas

Genes (35):
CNTN3, CMIP, KIT, DRD1, KCNIP4, MEI4, CD82, SEL1L, GBE1, PDGFRA, IRAK1BP1, GAPT, SND1, CD109, SPMAP2L, AMOTL2, DPP10, CARD11, ZNRF2, ALX4, HOPX, SORL1, SEC62, RYK, TAF3,
SHC4, GPR160, PRKCB, AFAP1, TPCN2, PLEKHG1, IMMP2L, CACNB2, SHISA9, MTURN
